negative regulation of developmental process
Caenorhabditis elegans, Gene Ontology annotations

Any process that stops, prevents or reduces the rate or extent of development, the biological process whose specific outcome is the progression of an organism over time from an initial condition (e.g. a zygote, or a young adult) to a later condition (e.g. a multicellular animal or an aged adult).

Identifier: GO:0051093
Synonyms: down regulation of developmental process; down-regulation of developmental process; downregulation of developmental process
Parent terms: is a negative regulation of biological process; is a regulation of developmental process
Regulates: negatively regulates developmental process
Child terms with annotated genes: negative regulation of mitochondrial fusion (1); negative regulation of cell differentiation (29); negative regulation of post-embryonic development (70); negative regulation of developmental growth (21); negative regulation of nervous system development (17); negative regulation of neuron projection regeneration (8); negative regulation of tube lumen cavitation (1); negative regulation of apoptotic process involved in development (3)
Aspect: biological process
Evidence codes: IEA electronic annotation

Genes annotated directly (2):
- Y46G5A.29 (uncharacterized protein): involved in, IEA
- clec-78 (C-type LECtin): involved in, IEA

Further genes annotated to more specific terms (119):
apr-1 ark-1 bet-1 C17G10.13 ceh-18 chd-3 clec-38 cnd-1 csp-3 cyy-1 daf-1 daf-11 daf-14 daf-16 daf-2 daf-25 daf-28 daf-4 daf-7 daf-8 ddi-1 dpl-1 dpy-22 efa-6 efl-1
egl-3 egl-4 egrh-1 ekl-4 ets-6 F19F10.11 fsn-1 gcy-12 gei-4 gen-1 glo-4 glp-1 goa-1 gon-1 gon-14 hda-1 hpl-1 hpl-2 htz-1 ins-2 ins-3 ins-35 ins-39 ins-4 ins-6
ivph-3 jnk-1 kin-2 kpc-1 let-418 let-653 lin-13 lin-14 lin-15A lin-15B lin-29 lin-32 lin-35 lin-37 lin-38 lin-42 lin-52 lin-53 lin-54 lin-8 lin-9 lon-1 lon-2 lon-3 met-1
met-2 mex-3 mgrn-1 mig-32 mtp-18 mys-1 ndk-1 ngn-1 odr-1 oma-1 oma-2 pde-6 pig-1 png-1 ppm-2 pry-1 pxn-2 rad-54.L2 rig-6 rnt-1 rpm-1 sdz-19 sft-4 sli-1 slt-1
slx-1 sop-2 sor-3 spat-3 sra-13 ssl-1 strd-1 swsn-1 tam-1 tra-4 trr-1 ubh-1 unc-119 unc-40 vhp-1 wee-1.3 xpf-1 Y32B12B.4 ZK662.5
